InterPro Predicted Protein Domain Annotations
Organism: Homo sapiens
Source: Harmonizome
Protein domains predicted for gene products based on sequence similarity to known domain signatures

Transcription factor GATA-6: GATA6
A-kinase anchor protein 6/Centrosomal protein of 68kDa: AKAP6, CEP68
Enhancer of polycomb, C-terminal: EPC1, EPC2
Sequence-specific single-strand DNA-binding protein: SSBP2, SSBP3, SSBP4
Integral membrane protein SYS1: SYS1
Manganese/iron superoxide dismutase, N-terminal: SOD2
Serine/threonine-protein kinase, Ulk1/Ulk2: ULK1, ULK2
FAM177 family: FAM177A1, FAM177B
Rhomboid serine protease: RHBDF1, RHBDF2
Transcription factor TFDP3: TFDP3
Tubby, C-terminal, conserved site: TUB, TULP1, TULP2, TULP3
Zinc finger, DNA glycosylase/AP lyase/isoleucyl tRNA synthetase: IARS2
EGF-like repeat and discoidin I-like domain-containing protein 3: EDIL3
SAICAR synthetase, conserved site: PAICS
LYR motif-containing protein 2: LYRM2
Eukaryotic/archaeal PrmC-related: HEMK2
Diphthine synthase: DPH5
4-diphosphocytidyl-2C-methyl-D-erythritol synthase, conserved site: CRPPA
NADH:ubiquinone oxidoreductase, MNLL subunit: NDUFB1
GW182 M domain: TNRC6C
GMP synthase, N-terminal: GMPS
Ribosomal protein L14 conserved site: RPL23
Transketolase, C-terminal/Pyruvate-ferredoxin oxidoreductase, domain II: BCKDHB, PDHB, TKT, TKTL1, TKTL2
Misato Segment II tubulin-like domain: MSTO1
Ribosomal protein L30, ferredoxin-like fold domain: MRPL30, RPL7, RPL7L1
Integrator complex subunit 10: INTS10
F-actin capping protein, alpha subunit, conserved site: CAPZA1, CAPZA2, CAPZA3
Protein S100-A10: S100A10
NADH dehydrogenase [ubiquinone] 1 beta subcomplex subunit 2: NDUFB2
ETC complex I subunit: NDUFA5
